Organism: Homo sapiens
Source: Human Protein Atlas

Genes (16):
SLC45A2, TRPM1, FCRLA, GALNTL6, GPR143, SLC24A5, PMEL, DCT, CA14, BCAN, TYR, OCA2, SLC6A17, DNAI3, MLANA, TYRP1

Gene class: Skin - Melanocytes (cell type enriched in tissue)
